Set: Sotalol
Species: Homo sapiens
Database: Harmonizome dataset HMDB Metabolites of Enzymes
Description: A sulfonamide that is N-phenylmethanesulfonamide in which the phenyl group is sustituted at position 4 by a 1-hydroxy-2-(isopropylamino)ethyl group. It has both beta-adrenoreceptor blocking (Vaughan Williams Class II) and cardiac action potential duration prolongation (Vaughan Williams Class III) antiarrhythmic properties. It is used (usually as the hydrochloride salt) for the management of ventricular and supraventricular arrhythmias. (Chemical Entities of Biological Interest Ontology, CHEBI_63622)
Link: http://www.hmdb.ca/metabolites/HMDB14632
Set type: metabolite
Association: protein-metabolite associations by manual literature curation
Measurement: association by literature curation

Genes (3):
ADRB1, ADRB2, KCNH2
